Organism: Homo sapiens
Source: miEAA, GO Annotations indirect mature

microRNAs (204):
hsa-miR-1-3p, hsa-miR-1180-5p, hsa-miR-1227-3p, hsa-miR-1233-5p, hsa-miR-1253, hsa-miR-1260b, hsa-miR-128-3p, hsa-miR-1296-5p, hsa-miR-132-3p, hsa-miR-1324, hsa-miR-133a-3p, hsa-miR-1470, hsa-miR-148b-5p, hsa-miR-15a-5p, hsa-miR-15b-5p, hsa-miR-16-5p, hsa-miR-181a-2-3p, hsa-miR-182-5p, hsa-miR-183-5p, hsa-miR-18a-5p, hsa-miR-18b-5p, hsa-miR-192-5p, hsa-miR-193a-3p, hsa-miR-193b-3p, hsa-miR-194-3p,
hsa-miR-195-5p, hsa-miR-199a-5p, hsa-miR-19a-3p, hsa-miR-19b-3p, hsa-miR-203a-3p, hsa-miR-2053, hsa-miR-20b-3p, hsa-miR-21-5p, hsa-miR-2117, hsa-miR-224-3p, hsa-miR-2276-5p, hsa-miR-2278, hsa-miR-26b-5p, hsa-miR-296-3p, hsa-miR-299-5p, hsa-miR-30a-5p, hsa-miR-30b-5p, hsa-miR-30c-1-3p, hsa-miR-30c-2-3p, hsa-miR-30c-5p, hsa-miR-30d-5p, hsa-miR-30e-5p, hsa-miR-3116, hsa-miR-3120-3p, hsa-miR-3121-3p,
hsa-miR-3126-5p, hsa-miR-3127-3p, hsa-miR-3130-5p, hsa-miR-3137, hsa-miR-3153, hsa-miR-3166, hsa-miR-3168, hsa-miR-323b-3p, hsa-miR-324-5p, hsa-miR-335-5p, hsa-miR-339-5p, hsa-miR-33a-3p, hsa-miR-34a-5p, hsa-miR-34c-5p, hsa-miR-3529-5p, hsa-miR-3614-5p, hsa-miR-3675-3p, hsa-miR-3692-3p, hsa-miR-379-5p, hsa-miR-383-3p, hsa-miR-384, hsa-miR-3927-3p, hsa-miR-3935, hsa-miR-409-3p, hsa-miR-424-5p,
hsa-miR-4251, hsa-miR-4252, hsa-miR-4286, hsa-miR-4287, hsa-miR-4307, hsa-miR-4318, hsa-miR-4436b-3p, hsa-miR-4451, hsa-miR-4468, hsa-miR-4469, hsa-miR-4482-5p, hsa-miR-4495, hsa-miR-449a, hsa-miR-449b-5p, hsa-miR-4503, hsa-miR-4510, hsa-miR-4524a-5p, hsa-miR-4524b-3p, hsa-miR-4524b-5p, hsa-miR-4528, hsa-miR-4539, hsa-miR-455-3p, hsa-miR-4632-5p, hsa-miR-4635, hsa-miR-4639-5p,
hsa-miR-4650-3p, hsa-miR-4662a-3p, hsa-miR-4662a-5p, hsa-miR-4667-3p, hsa-miR-4668-5p, hsa-miR-4684-5p, hsa-miR-4685-3p, hsa-miR-4686, hsa-miR-4691-5p, hsa-miR-4724-5p, hsa-miR-4729, hsa-miR-4735-3p, hsa-miR-4753-3p, hsa-miR-4768-5p, hsa-miR-4773, hsa-miR-4793-3p, hsa-miR-483-3p, hsa-miR-484, hsa-miR-495-3p, hsa-miR-497-3p, hsa-miR-497-5p, hsa-miR-5003-3p, hsa-miR-503-5p, hsa-miR-513b-3p, hsa-miR-514a-3p,
hsa-miR-514b-3p, hsa-miR-518a-5p, hsa-miR-520f-5p, hsa-miR-522-3p, hsa-miR-526b-5p, hsa-miR-527, hsa-miR-545-3p, hsa-miR-548ae-3p, hsa-miR-548ah-3p, hsa-miR-548aj-3p, hsa-miR-548am-3p, hsa-miR-548aq-3p, hsa-miR-548j-3p, hsa-miR-548x-3p, hsa-miR-5579-5p, hsa-miR-5582-3p, hsa-miR-5584-3p, hsa-miR-5584-5p, hsa-miR-5589-3p, hsa-miR-5680, hsa-miR-5688, hsa-miR-577, hsa-miR-578, hsa-miR-584-5p, hsa-miR-589-5p,
hsa-miR-597-5p, hsa-miR-6083, hsa-miR-6127, hsa-miR-6129, hsa-miR-6130, hsa-miR-6133, hsa-miR-615-3p, hsa-miR-627-3p, hsa-miR-646, hsa-miR-6500-3p, hsa-miR-6501-3p, hsa-miR-6508-5p, hsa-miR-6512-3p, hsa-miR-668-3p, hsa-miR-6720-5p, hsa-miR-6731-5p, hsa-miR-6732-5p, hsa-miR-6733-5p, hsa-miR-6735-5p, hsa-miR-6739-5p, hsa-miR-6756-3p, hsa-miR-6770-5p, hsa-miR-6778-5p, hsa-miR-6788-5p, hsa-miR-6792-3p,
hsa-miR-6792-5p, hsa-miR-6798-5p, hsa-miR-6802-3p, hsa-miR-6809-3p, hsa-miR-6831-5p, hsa-miR-6832-3p, hsa-miR-6833-3p, hsa-miR-6834-5p, hsa-miR-6838-5p, hsa-miR-6845-3p, hsa-miR-6849-3p, hsa-miR-6867-3p, hsa-miR-6873-3p, hsa-miR-6874-3p, hsa-miR-6875-5p, hsa-miR-6878-5p, hsa-miR-6879-5p, hsa-miR-7113-3p, hsa-miR-7114-3p, hsa-miR-7158-3p, hsa-miR-760, hsa-miR-766-3p, hsa-miR-7703, hsa-miR-7843-5p, hsa-miR-7856-5p,
hsa-miR-8067, hsa-miR-8085, hsa-miR-922, hsa-miR-93-3p

microRNA set: post-translational protein targeting to membrane, translocation (GO:0031204)
